Organism: Nakaseomyces glabratus CBS 138
Source: Gene Ontology annotations
Aspect: biological process
Evidence codes: IMP mutant phenotype

Genes annotated directly (1):
- ATG1 (serine/threonine protein kinase ATG1): acts upstream of or within, IMP PMID:30761093

Further genes annotated to more specific terms (1):
RIM15

GO term: cellular response to nitrogen starvation
Any process that results in a change in state or activity of a cell (in terms of movement, secretion, enzyme production, gene expression, etc.) as a result of deprivation of nitrogen.
Identifier: GO:0006995
Parent terms: is a cellular response to starvation; is a cellular response to nitrogen levels
Child terms with annotated genes: positive regulation of G2/M transition of mitotic cell cycle involved in cellular response to nitrogen starvation (1)
